# eukaryotic translation initiation factor 4F complex (GO:0016281)

Organism: Mus musculus
Source: miEAA, GO Annotations indirect mature

microRNAs (29):
mmu-miR-741-3p, mmu-miR-7b-5p, mmu-miR-425-5p, mmu-miR-466i-3p, mmu-miR-532-3p, mmu-miR-664-3p, mmu-miR-206-3p, mmu-miR-467f, mmu-miR-340-5p, mmu-miR-150-5p, mmu-miR-1298-5p, mmu-miR-19b-3p, mmu-miR-7a-5p, mmu-miR-1195, mmu-let-7b-5p, mmu-miR-5127, mmu-miR-30e-5p, mmu-miR-3106-5p, mmu-miR-466f-3p, mmu-miR-466q, mmu-miR-136-5p, mmu-miR-329-3p, mmu-miR-21a-5p, mmu-miR-3092-3p, mmu-miR-24-3p,
mmu-miR-362-3p, mmu-miR-3089-5p, mmu-miR-546, mmu-miR-669c-3p
